# protein-N(PI)-phosphohistidine-mannitol phosphotransferase system transmembrane transporter activity

Organism: Escherichia coli K-12
Source: Gene Ontology annotations
Aspect: molecular function
Evidence codes: IEA electronic annotation

Catalysis of the PEP-dependent, phosphoryl transfer-driven transport of substances across a membrane. The transport happens by catalysis of the reaction: protein N-phosphohistidine + mannitol(out) = protein histidine + mannitol phosphate(in). This differs from primary and secondary active transport in that the solute is modified during transport.

Genes annotated directly (2):
- cmtA (mannitol-specific PTS enzyme IICB component CmtA): enables, IEA
- mtlA (mannitol-specific PTS enzyme IICBA component): enables, IEA

Identifier: GO:0022872
Synonyms: mannitol PTS transporter activity
Parent terms: is a protein-N(PI)-phosphohistidine-carbohydrate phosphotransferase activity; is a mannitol transmembrane transporter activity
